isoleucyl-tRNA aminoacylation
Schizosaccharomyces pombe, Gene Ontology annotations

The process of coupling isoleucine to isoleucyl-tRNA, catalyzed by isoleucyl-tRNA synthetase. The isoleucyl-tRNA synthetase is a class-I synthetase. The activated amino acid is transferred to the 2'-OH group of a isoleucine-accetping tRNA. The 2'-O-aminoacyl-tRNA will ultimately migrate to the 3' position via transesterification.

Identifier: GO:0006428
Parent terms: is a tRNA aminoacylation for protein translation
Aspect: biological process
Evidence codes: IBA biological aspect of ancestor; IEA electronic annotation

Genes annotated directly (2):
- irs1 (isoleucine--tRNA(Ile) ligase Irs1): involved in, IEA; IBA
- ism1 (isoleucine--tRNA (Ile) ligase): involved in, IEA; IBA
